spindle pole body (GO:0005816)
Saccharomyces cerevisiae, YeastEnrichr library GO Cellular Component 2018

Set type: genes annotated to a Gene Ontology cellular component

Genes (77):
- ADY3 (Ady3p)
- ADY4 (Ady4p)
- AME1 (Ame1p)
- ARP1 (actin-related protein 1)
- ASK1 (Ask1p)
- BBP1 (Bbp1p)
- BFA1 (Bfa1p)
- BIK1 (Bik1p)
- BIM1 (microtubule-binding protein BIM1)
- BUB2 (Bub2p)
- BUD6 (formin-mediated actin nucleation enhancer)
- CDC14 (phosphoprotein phosphatase CDC14)
- CDC15 (serine/threonine protein kinase CDC15)
- CDC28 (cyclin-dependent serine/threonine-protein kinase CDC28)
- CDC31 (centrin)
- CIK1 (Cik1p)
- CLB2 (B-type cyclin CLB2)
- CLB4 (B-type cyclin CLB4)
- CMD1 (calmodulin)
- CNM67 (Cnm67p)
- CRM1 (exportin CRM1)
- CSA1 (Csa1p)
- DAD1 (Dad1p)
- DAD2 (Dad2p)
- DAM1 (Dam1p)
- DBF2 (serine/threonine-protein kinase DBF2)
- DBF20 (serine/threonine-protein kinase DBF20)
- DYN1 (dynein heavy chain)
- FIN1 (Fin1p)
- GLC7 (type 1 serine/threonine-protein phosphatase catalytic subunit GLC7)
- HRR25 (serine/threonine protein kinase HRR25)
- HSL7 (protein arginine N-methyltransferase)
- JNM1 (Jnm1p)
- KAR1 (Kar1p)
- KAR3 (Kar3p)
- KAR9 (Kar9p)
- KIN4 (putative serine/threonine protein kinase KIN4)
- KIP1 (Kip1p)
- KRE28 (Kre28p)
- LDB18 (Ldb18p)
- MLP1 (Mlp1p)
- MLP2 (Mlp2p)
- MOB1 (Mob1p)
- MPC54 (Mpc54p)
- MPS1 (serine/threonine/tyrosine protein kinase MPS1)
- MPS2 (Mps2p)
- MPS3 (Mps3p)
- NBP1 (Nbp1p)
- NDC1 (Ndc1p)
- NDJ1 (Ndj1p)
- NIP100 (Nip100p)
- NKP2 (Nkp2p)
- NUD1 (Nud1p)
- NUF2 (kinetochore-associated Ndc80 complex subunit NUF2)
- PRM3 (pheromone-regulated protein PRM3)
- RTS1 (protein phosphatase 2A regulatory subunit RTS1)
- SFI1 (Sfi1p)
- SGO1 (Sgo1p)
- SLD7 (Sld7p)
- SPC105 (kinetochore-microtubule binding complex subunit SPC105)
- SPC110 (Spc110p)
- SPC29 (Spc29p)
- SPC42 (Spc42p)
- SPC72 (gamma-tubulin complex subunit SPC72)
- SPC97 (gamma-tubulin-complex subunit SPC97)
- SPC98 (Spc98p)
- SPO21 (Spo21p)
- SPO74 (Spo74p)
- STU1 (Stu1p)
- STU2 (Stu2p)
- TEM1 (Ras family GTPase TEM1)
- TPD3 (protein phosphatase 2A structural subunit TPD3)
- TUB1 (alpha-tubulin TUB1)
- TUB2 (beta-tubulin)
- TUB3 (alpha-tubulin TUB3)
- TUB4 (gamma-tubulin)
- VIK1 (Vik1p)
